Disease: trigeminal neuralgia
Species: Homo sapiens
Database: Alliance of Genome Resources disease annotations
Description: A syndrome characterized by recurrent episodes of excruciating pain lasting several seconds or longer in the sensory distribution of the TRIGEMINAL NERVE. Pain may be initiated by stimulation of trigger points on the face, lips, or gums or by movement of facial muscles or chewing. Associated conditions include MULTIPLE SCLEROSIS, vascular anomalies, ANEURYSMS, and neoplasms. (Adams et al., Principles of Neurology, 6th ed, p187)
Identifier: DOID:12098
Synonyms: epileptiform neuralgia; epileptiform neuralgias; Fothergill disease; Idiopathic Trigeminal Neuralgia; idiopathic trigeminal neuralgias; Secondary Trigeminal Neuralgia
Parent terms: is a syndrome; is a trigeminal nerve disease
Evidence codes: IEA electronic annotation

Associated genes (6):
- NTRK2 (neurotrophic receptor tyrosine kinase 2): marker via orthology, IEA based on Ntrk2 (Rno)
- BDNF (brain derived neurotrophic factor): marker via orthology, IEA based on Bdnf (Rno)
- MIR125A (microRNA 125a): marker via orthology, IEA based on Mir125a (Rno)
- CDK5R1 (cyclin dependent kinase 5 regulatory subunit 1): marker via orthology, IEA based on Cdk5r1 (Rno)
- CDK5 (cyclin dependent kinase 5): implicated via orthology, IEA based on Cdk5 (Rno)
- GABRG1 (gamma-aminobutyric acid type A receptor subunit gamma1): implicated via orthology, IEA based on Gabrg1 (Mmu)
